Transcription factor: Six4 (sine oculis-related homeobox 4)
Species: Mus musculus
Database: TFLink, small-scale evidence

Targets (1):
- Myf5 (myogenic factor 5): chromatin immunoprecipitation assay, inferred by curator [GTRD, TRRUST]; PMID 17592144, 29087512, 27924024
